Kinase: ITK (IL2 inducible T cell kinase)
Species: Homo sapiens
Database: KEA3, PhosD.All library
Content: substrates predicted by PhosD

Predicted substrates (166):
ABI1, ABL1, ABL2, ACTN1, AGAP2, AIRE, AKT1, ALK, ARHGAP32, ARHGEF11, ARHGEF12, ARHGEF2, ARHGEF5, ARRB1, ASAP1, ASAP2, AXL, BCR, BLNK, BMX, BTK, CAMK2A, CBL, CBLB, CD19,
CD2, CD22, CD28, CD4, CD80, CD86, CERT1, CRK, DAB1, DAPP1, DDR1, DNM1, DOK1, EFS, EGFR, EPHB2, EPOR, ERBB2, ERBB3, FCGR2B, FCGR2C, FGFR1, FGFR2, FGFR4, FHL1,
FLNA, FLNB, FLNC, FLT1, FYN, GAB1, GAB2, GHR, GRAP, GRAP2, GRB2, GTF2H1, HAVCR2, HCK, HLCS, HRNR, IL3RA, INPP5D, INSR, IRAK1, IRS2, ITK, JAK1, JAK2, KDR,
KIT, LCK, LCP2, LIFR, LIMS1, LTK, LYN, MAP4K1, MAPK14, MAPK8, MAPK9, MET, MST1R, MYLK2, NCAM1, NCK1, NFAT5, NTRK1, NTRK2, NTRK3, PAK1, PASK, PDGFRA, PDGFRB, PECAM1,
PIK3CA, PIK3CG, PIK3R1, PIK3R2, PIK3R3, PKN2, PLCG1, PLCG2, PLD1, PLD2, PLXNB1, PLXNB2, PML, PRKCA, PRKCB, PRKCE, PRKCQ, PRKCZ, PRKD1, PRKDC, PTK2, PTPN11, PTPN21, PTPN6, PTPRB,
PTPRG, PTPRJ, PTPRK, PTPRO, RAG1, RANBP2, RASA1, RELA, RET, RIN3, RPS6KB1, RPS6KB2, RYR1, SH2B2, SH2B3, SH2D2A, SH3BP2, SHANK2, SHANK3, SHB, SHC1, SOCS1, SOCS7, SOS1, SOS2,
SPTA1, SRC, STAP1, STAT5A, SYK, TEC, TGFBR1, TNK1, TP53, TRAIP, TRIM28, TRPM7, VAV1, VAV3, WAS, ZAP70
